# histone H3-K4 demethylation trimethyl-H3-K4-specific

Organism: Homo sapiens
Source: miEAA, miRPathDB GO Biological process mature

microRNAs (2):
hsa-miR-6849-5p, hsa-miR-3681-5p
